Organism: Homo sapiens
Source: ChEA3 tissue library, hematopoietic
Content: genes co-expressed with the factor in samples of this tissue

Co-expressed genes (300):
ADCY2, MS4A10, ANKS1B, HTN1, IGFL1P2, PPIAL4G, CHST6, MTCYBP10, RP11-260A9.1, PCDHB1, SPIRE2, CAMK2B, TPMT, CACNA1A, CHST5, MOGAT3, TUBB4BP1, RP11-70K10.2, SVOP, KRTAP19-3, MRPS17P5, MYO15A, PCDHA4, FAM110D, CELF4,
ACBD7, VN1R6P, SSTR2, CFAP57, RP11-585K6.2, AKAP19, SALL4P1, TRIM72, RP11-421N10.1, DGKB, RP11-1072C15.7, KIAA2012, TLCD2, AC104297.1, OR2A41P, GHR, PRSS59P, ZNF483, HDIP1, BCDIN3D, EMP2, PDE4C, NR1I3, MTHFD2P1, RP11-354K4.1,
GGT6, MAST1, TMC2, TSPAN10, AC087651.2, CA5A, TOGARAM2, FBXO27, AC007389.2, OR13I1P, SCIN, CFAP221, RP1-107N3.1, MARVELD3, MIR9-1HG, CCBE1, RP11-746P2.6, GABBR2, SLC29A4, ACOXL, CTD-2062F14.2, PLA2G4C, LGI1, BMPR1A, DENND2C,
RP5-937E21.1, WDPCP, CTRC, H2BC26, SERPINA12, TACC2, ANKS4B, DOCK8-AS1, BNIP3P34, FGF8, ADAM29, CHDH, RP11-628J14.1, KRTAP13-1, TSLIG3C, TYRO3, POU2F3, TCF23, NOVA1, FUT2, MOBP, SULT2A1, MOV10L1, IYD, GCM1,
LRTM1, FAM177A1, ALG14, AC073065.3, RP1-34L19.1, MYH7B, GPR83, CCDC74B, CTD-2272G21.3, TMEM145, ZNF688, SLC14A2, RBFOX3, GPR85, RP11-93O17.2, NFASC, HMGN1P14, GTF2IRD2, TFAP4, RP1-296G17.3, PCDHA9, CREG2, CYP4F8, KCNA7, SDC3,
GPM6BP3, RP13-359K18.1, DACT3, ELOCP4, USHBP1, RIMS2, SLC25A1P2, PLPP2, AC010154.2, HAP1, PLA2G2C, RP11-75A5.1, HCAR1, CYP3A137P, AC063956.1, AC063956.2, CT47A6, AC087499.8, AC087651.1, AC005042.1, AC006499.9, AC007322.5, AC008622.1, AC008641.1, AC011380.1,
AC012363.1, AC016734.1, AC018902.1, AC022210.1, AC026449.1, AC055866.1, AC069499.1, AC073130.2, AC091304.1, AC098784.1, AC104581.1, AC105009.1, AC126407.1, AL049872.1, AL138751.1, AL158839.1, AL356135.1, AP001888.1, CR759815.1, CR847794.1, CT476828.15, CT476828.7, CT476828.8, CTD-2031P19.4, GU182354.5,
GU182358.3, HCG19P, IGHD1-1, IGHD1-14, IGHD1-20, IGHD1-26, IGHD1-7, IGHD1OR15-1A, IGHD1OR15-1B, IGHD2-21, IGHD4-11, IGHD4-17, IGHD4-23, IGHD4-4, IGHD4OR15-4A, IGHD4OR15-4B, IGHD5-12, IGHD5-18, IGHD5-24, IGHD5-5, IGHD5OR15-5A, IGHD5OR15-5B, IGHD6-13, IGHD6-19, IGHD6-25,
IGHD6-6, IGHD7-27, IGHV1OR16-2, IGHVIII-22-2, KRT18P53, NMTRS-TGA3-1, RP1-66C13.2, RP11-145M9.2, RP11-157B13.10, RP11-23E10.5, RP11-324E6.8, RP11-395E19.5, RP11-432M8.4, RP11-435I10.6, RP11-467N20.8, RP11-552E4.4, RP6-166C19.17, RP6-166C19.18, RP6-166C19.20, RP6-166C19.23, RPL41P5, TRBD1, TRDD1, TRDD2, TRDD3,
TSPY16P, USP9YP22, USP9YP24, WI2-1043J20.1, RP11-507A3.1, RP11-529J17.5, GS1-388B5.8, RP11-627K11.5, IGHVII-62-1, FXYD6P3, RP11-17E15.1, TSPY21P, RPS27AP14, RP11-483E23.12, RP11-536P16.11, CH17-184J24.5, RP11-485B17.12, CTD-2057D4.2, TSPY18P, TSPY19P, RP11-657G5.2, RP13-177J6.1, RP13-177J6.2, TRAPPC2P9, RP11-105L10.1,
RP1-37N7.7, RP11-42I10.3, CTD-2579N5.4, ELOCP13, RP5-1193P9.2, KRTAP9-11P, AC006335.10, PCDHA10, RP11-521D12.4, USP9YP8, RP1-202I21.3, GU182354.3, CH17-223I5.7, DUX4L12, RP4-608O15.3, AP000351.4, RP11-790L1.3, KSR1P1, RP11-1236K1.11, KRTAP5-14P, AL135842.1, RP11-932O9.3, RP11-492L8.1, PRAMEF28P, DNAJC22,
CTB-147N14.7, RP11-160K17.1, RP13-34L8.8, NECTIN4-AS1, REXO1L4P, RP6-166C19.12, RP6-166C19.13, RP6-166C19.15, RP6-166C19.16, RP6-166C19.19, RP6-166C19.21, RP11-564H18.1, RPL23AP73, DRAXIN, RP11-475F14.1, RP11-568A7.1, RP11-153F5.2, PTGIR, RP11-167H9.1, RP11-726G23.8, RP11-373F14.2, RP1-232L24.5, AC008686.1, RP11-700E23.3, RP5-1014O16.9

Transcription factor: PPARG (peroxisome proliferator activated receptor gamma)
